visceral serous pericardium development
Macaca mulatta, Gene Ontology annotations

The progression of the visceral serous pericardium from its formation to the mature structure. The visceral serous pericardium is the inner layer of the pericardium.

Identifier: GO:0061032
Synonyms: epicardium development
Parent terms: is a animal gross anatomical part developmental process; part of pericardium development
Aspect: biological process
Evidence codes: IEA electronic annotation

Genes annotated directly (1):
- WT1 (WT1 transcription factor): involved in, IEA
